# PMC9125150-fnagi-14-884367.nxml--Up-regulated Genes

Organism: Homo sapiens
Source: Enrichr library Rummagene signatures
Set type: gene sets mined from supplementary tables of open-access papers
Resource: https://rummagene.com/

Labelled up (12):
SHISA4, MKNK2, SELL, PPIF, RPS26, RPS26P11, RPL11, RPL36A, COX7C, RPL36AL, MBOAT7, LDHB

Study: PMC9125150
